Organism: Xenopus laevis
Source: Gene Ontology annotations
Aspect: biological process
Evidence codes: IEA electronic annotation

Genes annotated directly (2):
- rock2.L (Rho-associated, coiled-coil containing protein kinase 2 L homeolog): acts upstream of or within, IEA
- rock2.S (Rho-associated, coiled-coil containing protein kinase 2 S homeolog): acts upstream of or within, IEA

GO term: positive regulation of centrosome duplication
Any process that increases the frequency, rate or extent of centrosome duplication. Centrosome duplication is the replication of a centrosome, a structure comprised of a pair of centrioles and peri-centriolar material from which a microtubule spindle apparatus is organized.
Identifier: GO:0010825
Parent terms: is a regulation of centrosome duplication; is a positive regulation of cell cycle process
Regulates: positively regulates centrosome duplication
